ISCA1
Homo sapiens, Harmonizome dataset Pathway Commons Protein-Protein Interactions

iron-sulfur cluster assembly 1. ISCA1 is a mitochondrial protein involved in the biogenesis and assembly of iron-sulfur clusters, which play a role in electron-transfer reactions (Cozar-Castellano et al., 2004 [PubMed 15262227]).[supplied by OMIM, Mar 2008] (NCBI Entrez Gene Database, 81689)

Link: http://www.ncbi.nlm.nih.gov/gene/81689
Set type: interacting protein
Association: protein-protein associations from low-throughput or high-throughput protein-protein interaction data
Measurement: association by data aggregation

Genes (221):
YARS2, KARS1, THNSL1, TRUB2, MRPL17, MRPS34, MRPS15, CHCHD1, PRDX5, SLC25A6, SSBP1, MRPS30, ATP5F1C, MRPL14, NDUFAF3, ATAD3A, PUSL1, HARS2, MRPS28, SLC25A1, MRPL3, MRPS6, PGAM5, DBT, ECI1,
HSPD1, SLIRP, POLDIP2, LONP1, ALDH2, NDUFV1, MRPL27, PDK3, MRPL18, MRPL1, IGF2BP2, MRPL9, CLPX, MRPL43, MRM3, MRPL39, ABCB7, DNAJA3, LRPPRC, SDHA, PCCB, GRSF1, NIPSNAP1, MRPS17, ATP5PB,
GTPBP10, MRPS5, ACADVL, ATP5PD, ELAVL1, MRPL15, MTG1, COX4I1, NSUN4, TOP1, TRMT10C, SLC25A10, MRPL10, MRPS2, MTIF2, TARS2, MRPS10, MRPS11, MCAT, TWNK, PTCD3, GLUD1, MRPL47, MRPS35, SLC25A11,
MRPL24, COQ8A, MCCC2, MRPL55, HSD17B10, DHX30, PHB2, AFG3L2, TIMM21, MRPL20, NDUFS2, MRPS21, RARS2, DLD, MRPL44, MRPS24, MRPS18B, CPT2, MRPS31, MCU, FASTKD1, MRPL16, MRPS9, ECH1, OAT,
ACOT9, NDUFS8, PTCD1, MRPL11, MRPL50, YME1L1, SARS2, PHB1, MALSU1, MRPL12, TFAM, MRPL28, MRPL21, SLC25A12, MRPL32, MRPS27, NOA1, PUS1, MRRF, MRPL49, SLC25A18, DAP3, MTRES1, MRPS18A, MRPS14,
MRPS16, SLC25A5, FLAD1, ALDH1B1, MRPL48, ACAD9, MRPL4, VDAC1, ALDH1L2, NME4, MRPL2, HK1, MRPS22, AASS, RPUSD4, SLC25A3, NDUFA9, MRPS7, MRPL22, UQCRC2, MRPL54, VARS2, MRPL46, RCC1L, NGRN,
RPUSD3, NDUFS1, LETM1, FARS2, MRPS26, UQCRFS1, PRORP, METTL17, MRM1, MOV10, TEFM, NDUFA13, ATAD3B, MRPS25, MRPL51, MRPL37, SLC25A13, NDUFS3, FASTKD2, SLC25A4, VDAC3, UQCRC1, AARS2, HADHA, PRDX4,
MTPAP, DDX28, MMUT, SUCLA2, PMPCA, TMLHE, IMMT, PARS2, AGK, TUFM, ERLIN2, RBFA, POLRMT, STOML2, HNRNPDL, HDHD5, MRPS23, ERAL1, GRPEL1, SFXN1, MRPL13, C1QBP, PNPT1, ATP5F1B, ETFA,
MRPL19, GADD45GIP1, PMPCB, GLDC, AIFM1, ALDH18A1, HSPA9, ATP5F1A, SUPV3L1, MRPL58, PYCR2, MMAB, SHMT2, ATP5MG, MRPL41, AP2M1, HSPA1B, ME2, OXA1L, MRPL40, TFB1M
